# PD082809

Organism: Homo sapiens
Source: Probes & Drugs

Targets (4):
- KDR (kinase insert domain receptor): biochemical pActivity 7.72
- LCK (LCK proto-oncogene, Src family tyrosine kinase): biochemical pActivity 5.66
- MET (MET proto-oncogene, receptor tyrosine kinase): biochemical pActivity 6.54
- TEK (TEK receptor tyrosine kinase): biochemical pActivity 5.66
